Gene list: invasion
Species: Homo sapiens
Database: Harmonizome dataset GeneRIF Biological Term Annotations
Set type: biological term
Association: gene-biological term associations from literature-supported statements describing functions of genes
Measurement: association by literature curation

Genes (1724):
A2M, AATF, ABCB1, ABCC1, ABCG2, ABI1, ABL2, ACACA, ACE, ACKR1, ACKR3, ACKR4, ACTA1, ACTG1, ACTN4, ACTR2, ACTR3, ACVR1B, ACVR1C, ADAM10, ADAM12, ADAM17, ADAM19, ADAM28, ADAM9,
ADAMTS1, ADAMTS5, ADGRE5, ADGRG1, ADI1, ADM2, ADRB2, AFP, AGAP2, AGER, AGO2, AGO4, AGPS, AGR2, AGTR1, AGTR2, AHNAK, AHR, AHSG, AIF1L, AJAP1, AKAP4, AKR1B1, AKT1, AKT2,
ALCAM, ALDH1A1, ALKBH3, ALOX5, ALPI, ALX1, AMACR, AMBP, AMFR, AMOT, ANGPT2, ANGPTL4, ANKRD6, ANO1, ANPEP, ANTXR1, ANXA1, ANXA2, ANXA3, ANXA4, ANXA5, APOE, AQP1, AQP2, AQP3,
AQP4, AQP5, AQP8, AR, AREG, ARF1, ARF6, ARHGAP12, ARHGAP35, ARHGDIA, ARHGDIB, ARHGEF12, ARHGEF18, ARHGEF2, ARHGEF28, ARHGEF6, ARID1A, ARL2BP, ARPC1A, ARPC2, ARRB1, ARTN, ASAH1, ASAP1, ASAP3,
ASPH, ASPM, ATG10, ATG5, ATM, ATP2A3, ATP6V0A4, ATP6V1G3, AXL, B2M, B3GALT4, BAG1, BAG3, BAIAP2, BAMBI, BAX, BBC3, BCAN, BCAR1, BCAT1, BCL10, BCL2, BCL2L1, BCL2L2, BCL9,
BDKRB1, BDKRB2, BDNF, BECN1, BEX2, BGLAP, BIRC5, BIRC7, BMI1, BMP2, BMP4, BMP5, BMP6, BMP7, BMPR2, BRAF, BRCA1, BRCA2, BRINP3, BRMS1, BRS3, BSG, BST1, BTG2, C4BPB,
CA12, CA3, CA8, CA9, CACUL1, CACYBP, CADM1, CADM2, CADM3, CALD1, CALR, CAMP, CAPG, CAPN1, CAPN2, CAPN7, CAPZA1, CARD10, CASP3, CASP8, CASP9, CAT, CAV1, CBL, CBLB,
CBR1, CCAT2, CCDC88A, CCKBR, CCL11, CCL2, CCL20, CCL21, CCL25, CCL4, CCL5, CCL7, CCN1, CCN2, CCN3, CCN4, CCN5, CCN6, CCNA1, CCNB1, CCND1, CCND2, CCNE1, CCNG2, CCR1,
CCR10, CCR2, CCR4, CCR6, CCR7, CCR9, CCRL2, CD14, CD151, CD164, CD24, CD247, CD248, CD274, CD276, CD34, CD4, CD44, CD48, CD55, CD74, CD81, CD82, CD9, CD99,
CDC25A, CDC25B, CDC37, CDC42, CDC42BPB, CDC73, CDCP1, CDH1, CDH12, CDH13, CDH17, CDH2, CDH3, CDH5, CDK1, CDK2, CDK2AP1, CDK4, CDK5, CDK6, CDK8, CDKN1A, CDKN1B, CDKN1C, CDKN2A,
CEACAM1, CEACAM5, CEBPA, CEBPB, CERS2, CFAP251, CFH, CFHR1, CFL1, CFLAR, CGA, CGB3, CHAF1A, CHEK2, CHI3L1, CHL1, CHRNA7, CHUK, CIP2A, CITED2, CKAP4, CKS1B, CKS2, CLCA2, CLCN3,
CLDN1, CLDN10, CLDN18, CLDN3, CLDN4, CLDN5, CLDN7, CLEC7A, CLIC1, CLIC4, CLIP1, CMA1, CNKSR1, CNN1, CNR1, CNTN1, COL16A1, COL17A1, COL1A1, COL4A1, COL4A5, COL4A6, COL7A1, COMMD7, COX5A,
CPE, CPEB1, CPEB4, CPSF2, CR1, CREB1, CREB3, CREM, CRIPTO, CRK, CRKL, CRMP1, CRNN, CRP, CRTC2, CSE1L, CSF3, CSF3R, CSK, CSNK2A1, CSPG4, CTHRC1, CTNNA1, CTNNA3, CTNNB1,
CTNND1, CTSB, CTSD, CTSK, CTSL, CTSS, CTTN, CUL1, CUL4A, CXADR, CXCL1, CXCL10, CXCL12, CXCL13, CXCL14, CXCL16, CXCL17, CXCL5, CXCL6, CXCL8, CXCR1, CXCR2, CXCR3, CXCR4, CXCR6,
CXXC4, CYBB, CYGB, CYP1A1, CYTH3, CYTOR, DAB2, DAB2IP, DBNL, DCBLD2, DCK, DCN, DCUN1D1, DDA1, DDIT3, DDR1, DDR2, DDX39A, DEFA1, DEFA3, DEFA5, DEFA6, DEFB1, DEFB103B, DEFB4A,
DEK, DERL1, DGKA, DICER1, DIDO1, DIRAS3, DIXDC1, DKK1, DKK2, DKK3, DKK4, DLC1, DLL4, DLX4, DMP1, DNAAF10, DNAJB4, DNM2, DNMT1, DOCK1, DOCK2, DOCK7, DPP4, DSG3, DUSP1,
DVL1, DYNLRB1, E2F1, EBAG9, ECE1, ECM1, ECT2, EDN1, EEF2K, EFEMP1, EFNB1, EFNB2, EGF, EGFL7, EGFR, EGLN1, EGR1, EHMT2, EIF4E, EIF5A, EIF5A2, EIPR1, ELAVL1, ELF3, ELMO1,
ELMO2, ELN, ELOC, ELP5, ELP6, EMP1, ENAH, ENG, ENGASE, ENO1, ENPP2, ENTREP3, EPAS1, EPB41L3, EPCAM, EPHA1, EPHA2, EPHA4, EPHB1, EPHB2, EPO, EPOR, EPSTI1, ERAP1, ERBB2,
ERBB3, ERBB4, ERG, ESM1, ESR1, ESR2, ESRP1, ESYT1, ETS1, ETV1, ETV4, ETV5, EVL, EXOC2, EXOC8, EZH2, EZR, F11R, F2, F2R, F2RL1, F2RL2, F3, F7, FABP3,
FABP5, FABP7, FADD, FAM3B, FAP, FAS, FASLG, FAT1, FBLIM1, FBXW7, FDCSP, FER, FERMT1, FERMT2, FERMT3, FGD1, FGF1, FGF10, FGF2, FGF7, FGF9, FGFBP1, FGFR1, FGFR2, FGFR3,
FGFR4, FHIT, FHL2, FLOT2, FLT1, FLT4, FMNL2, FMR1, FN1, FOLH1, FOS, FOSL1, FOXC1, FOXC2, FOXF1, FOXF2, FOXJ1, FOXJ3, FOXL2, FOXM1, FOXO3, FOXP1, FOXP3, FOXQ1, FRK,
FRZB, FSCN1, FSTL1, FURIN, FXYD3, FXYD5, FYN, FZD7, G3BP1, GAD2, GADD45A, GAL, GALNT6, GAS6, GATA2, GATA6, GBP1, GCM1, GDNF, GEMIN2, GFRA1, GFRA3, GGCT, GH2, GHSR,
GIPC1, GIT1, GJA1, GJB1, GJB2, GJB5, GKN2, GLI1, GLI2, GMPR, GNA12, GNA13, GNAI1, GNAL, GNPTG, GNRH2, GOLIM4, GOLM1, GOLPH3, GPC3, GPER1, GPI, GPR161, GPR39, GPX2,
GREM1, GRK5, GRN, GRPR, GSK3B, GSN, GSTP1, GUSB, GYPC, GZMB, H19, HAS1, HAS2, HAS3, HAVCR1, HAVCR2, HAX1, HBEGF, HBP1, HCLS1, HDAC1, HDAC10, HDAC2, HDAC3, HDAC6,
HDAC8, HDGF, HEY1, HGF, HIC1, HIF1A, HIPK2, HK2, HLA-DQB1, HLA-G, HMGA1, HMGA2, HMGB1, HMGB2, HMGB3, HMGN5, HMMR, HMOX1, HMOX2, HNRNPK, HOMER1, HOTAIR, HOXA10, HOXA2, HOXA5,
HOXB13, HOXB7, HOXB9, HOXD10, HPSE, HPSE2, HRAS, HSD17B11, HSF1, HSP90AA1, HSP90B1, HSPA14, HSPA4, HSPA5, HSPA9, HSPB1, HTATIP2, HTRA1, HTRA3, HTRA4, HYAL1, IBSP, ICAM1, ID1, ID4,
IDO1, IFI16, IFITM1, IFNB1, IFNG, IFT88, IGBP1, IGF1, IGF1R, IGF2, IGF2BP1, IGF2BP2, IGF2BP3, IGF2R, IGFBP1, IGFBP2, IGFBP3, IGFBP7, IGSF8, IHH, IKBKB, IKBKE, IKZF1, IL10, IL11,
IL11RA, IL12A, IL12B, IL13RA2, IL15, IL17A, IL17RA, IL1A, IL1B, IL1R1, IL24, IL32, IL33, IL4, IL6, IL6R, IL6ST, ILK, IMP3, ING1, ING2, ING4, ING5, INPP5D, INS,
INSIG2, INSR, IQGAP1, IQSEC1, IRF8, IRS1, IRX1, IRX2, ISG15, ITGA1, ITGA2, ITGA2B, ITGA3, ITGA4, ITGA5, ITGA6, ITGA9, ITGAV, ITGB1, ITGB2, ITGB3, ITGB4, ITGB5, ITGB6, ITSN1,
JAG1, JAK1, JAK3, JAM3, JUN, JUNB, JUND, JUP, KAZALD1, KCNH1, KCNH2, KCNJ11, KCNMA1, KDM1A, KDM2A, KDM3A, KDM4A, KDM4B, KDR, KIF14, KIF2C, KISS1, KISS1R, KIT, KITLG,
KL, KLF10, KLF17, KLF4, KLF6, KLF8, KLK1, KLK13, KLK14, KLK3, KLK5, KLK6, KLK7, KLK8, KLRK1, KNG1, KRAS, KRT17, KRT18, KRT19, KRT20, KRT34, KRT7, KRT8, L1CAM,
LAMA1, LAMA4, LAMA5, LAMB1, LAMB2, LAMB3, LAMC1, LAMC2, LAMP1, LASP1, LATS2, LCN2, LCP1, LECT2, LEF1, LEP, LGALS1, LGALS3, LGALS7, LGALS9, LGI1, LGR4, LGR5, LHX2, LIF,
LILRB1, LIMA1, LIMK1, LIMK2, LIMS1, LIN28B, LINC00312, LLGL2, LMO4, LNPEP, LOX, LOXL2, LOXL4, LPAR1, LPAR2, LPAR3, LPCAT1, LPL, LPP, LRIG1, LRIG3, LRP1, LRP5, LRRC15, LRRC4,
LUM, LVRN, LXN, LYN, LYPD3, LYVE1, LZTS1, MACC1, MACROD1, MAD2L1, MAG, MAGI1, MALAT1, MAOA, MAP1LC3B, MAP2K1, MAP2K2, MAP2K3, MAP2K4, MAP2K5, MAP2K6, MAP3K11, MAP3K20, MAP4K4, MAPK1,
MAPK13, MAPK14, MAPK3, MAPK7, MAPK8, MAPK9, MAPKAP1, MAPKAPK2, MAPRE2, MARCKS, MBD1, MCAM, MCM2, MCM7, MDM2, MECP2, MELK, MELTF, MERTK, MET, MFAP3L, MFGE8, MFN2, MGAT3, MGAT4A,
MGAT5, MGLL, MGMT, MIA, MIB2, MIEN1, MIF, MIG7, MIIP, MIR100, MIR103A1, MIR103A2, MIR103B1, MIR103B2, MIR106A, MIR106B, MIR107, MIR10A, MIR10B, MIR1207, MIR122, MIR124-1, MIR124-3, MIR1246, MIR125A,
MIR125B1, MIR125B2, MIR126, MIR1260B, MIR1266, MIR127, MIR128-1, MIR1291, MIR1303, MIR130B, MIR133A1, MIR133B, MIR134, MIR135B, MIR137, MIR139, MIR141, MIR143, MIR145, MIR146A, MIR146B, MIR148A, MIR148B, MIR149, MIR150,
MIR152, MIR153-1, MIR153-2, MIR155, MIR15A, MIR16-1, MIR17, MIR181A1, MIR181A2, MIR181B1, MIR182, MIR183, MIR185, MIR18A, MIR1908, MIR192, MIR193B, MIR194-1, MIR194-2, MIR195, MIR196A1, MIR196A2, MIR197, MIR199A1, MIR200A,
MIR200B, MIR200C, MIR203A, MIR204, MIR205, MIR206, MIR20A, MIR21, MIR211, MIR214, MIR215, MIR218-1, MIR218-2, MIR219A1, MIR22, MIR221, MIR222, MIR223, MIR224, MIR23A, MIR23B, MIR24-1, MIR25, MIR27A, MIR27B,
MIR296, MIR29A, MIR29B1, MIR29C, MIR301A, MIR302A, MIR30A, MIR31, MIR32, MIR320A, MIR329-1, MIR330, MIR335, MIR337, MIR339, MIR34A, MIR34B, MIR372, MIR375, MIR378A, MIR383, MIR410, MIR429, MIR433, MIR451A,
MIR491, MIR495, MIR497, MIR517A, MIR525, MIR551A, MIR573, MIR574, MIR590, MIR610, MIR612, MIR622, MIR625, MIR638, MIR661, MIR675, MIR7-1, MIR7-2, MIR7-3, MIR93, MIR98, MIRLET7A1, MIRLET7G, MIRLET7I, MKI67,
MLH1, MME, MMP1, MMP10, MMP11, MMP12, MMP13, MMP14, MMP16, MMP19, MMP2, MMP21, MMP26, MMP28, MMP3, MMP7, MMP8, MMP9, MOB1A, MOK, MPEG1, MPHOSPH8, MPP3, MRC2, MRI1,
MRM2, MSH2, MSI1, MSI2, MSLN, MSN, MST1R, MSX1, MSX2, MT1E, MT2A, MTA1, MTA2, MTDH, MTOR, MTSS1, MUC1, MUC13, MUC15, MUC16, MUC17, MUC2, MUC4, MUC5AC, MUC5B,
MUC6, MUS81, MVP, MX1, MYB, MYC, MYEOV, MYH2, MYH9, MYL1, MYO10, MYO1C, MYO5A, MYO5B, MYOF, MZF1, NAMPT, NANOG, NANOS1, NBN, NCAM1, NCOA3, NDRG1, NDRG2, NDRG4,
NDUFA13, NDUFAF4, NECTIN1, NECTIN3, NEDD4, NEDD4L, NEDD9, NEFL, NEK2, NELFCD, NEO1, NES, NET1, NEUROD1, NEUROD2, NEWENTRY, NFATC1, NFATC2, NFE2L2, NFIX, NFKB1, NFKBIA, NGF, NGFR, NIBAN2,
NLRP7, NME1, NME3, NNMT, NOB1, NOD1, NOD2, NODAL, NOL3, NOS2, NOS3, NOTCH1, NOTCH2, NOX1, NOX3, NOX4, NOX5, NPEPPS, NPM1, NR4A1, NR5A2, NRAS, NREP, NRG1, NRP1,
NRP2, NSD2, NT5E, NTF3, NTN1, NTRK1, NTRK2, NTRK3, NUAK1, NUCLEOLIN, NUDCD1, NUMB, NUMBL, NUP88, NUPR1, OCLN, OCRL, OLA1, ONECUT2, OPRM1, ORAI1, OS9, OSBPL5, OSM, OTX1,
PAEP, PAK1, PAK2, PAK4, PAK5, PAK6, PALB2, PAPPA, PARD6A, PARK7, PARP1, PARVA, PAX6, PAX8, PBX3, PCBP1, PCDH10, PCLAF, PCNA, PDCD4, PDE2A, PDE5A, PDGFA, PDGFB, PDGFD,
PDGFRA, PDGFRB, PDIA3, PDPK1, PDPN, PDX1, PEA15, PEBP1, PEBP4, PEPD, PER1, PER2, PF4V1, PFN1, PFN2, PGF, PGGT1B, PGR, PHB1, PHF8, PHPT1, PIAS3, PIGR, PIK3CA, PIK3CG,
PIK3R1, PIK3R2, PIM2, PIN1, PIP5K1C, PIWIL2, PIWIL4, PKD2, PKD3, PKM, PKP2, PLA2G2A, PLA2G4A, PLAC1, PLAT, PLAU, PLAUR, PLCE1, PLCG1, PLD1, PLD2, PLEC, PLEKHG6, PLG, PLGRKT,
PLK1, PLSCR1, PLXNA2, PLXNB1, PLXNB3, PODXL, POLD2, PON1, POPDC1, POSTN, POU1F1, POU4F2, POU5F1, PPA1, PPARA, PPARD, PPARG, PPFIA1, PPFIBP2, PPIA, PPM1A, PPM1D, PPP1CA, PPP1R13L, PPP1R1B,
PPP1R9B, PRDX1, PRDX2, PRDX6, PREX1, PRKAA1, PRKACA, PRKCA, PRKCB, PRKCD, PRKCI, PRKCZ, PRKD1, PRKD2, PRKDC, PRL, PRLR, PRMT6, PROC, PROK1, PROM1, PRRX1, PRSS2, PRSS8, PSAP,
PSMA7, PSME2, PTAFR, PTCH1, PTEN, PTGER1, PTGER2, PTGER4, PTGS2, PTH1R, PTHLH, PTK2, PTK2B, PTK6, PTK7, PTP4A1, PTP4A2, PTP4A3, PTPN1, PTPN13, PTPRA, PTPRK, PTPRZ1, PTTG1, PTX3,
PVR, PXN, PYHIN1, QSOX1, RAB17, RAB27A, RAB27B, RAB31, RAB5A, RAB7A, RABEP1, RAC1, RAC2, RACGAP1, RACK1, RAD21, RAD51, RAD52, RAD9A, RAF1, RALA, RALGAPA2, RAN, RAP1GAP, RAP2A,
RAP2B, RAPGEF2, RARB, RARRES1, RASAL1, RASGRF2, RASSF1, RASSF10, RB1, RECK, REG4, RELA, RET, RETNLB, RETREG2, RGCC, RGN, RGS5, RHO, RHOA, RHOB, RHOC, RICTOR, RIGI, RIOK3,
RLN1, RLN2, RNF144A, ROBO1, ROBO3, ROCK1, ROCK2, RPA1, RPRD1A, RPS3, RPS6KA3, RPS6KB1, RPSA, RPTOR, RRM1, RSF1, RTN4, RTN4R, RUNX2, RUNX3, RXRA, RYK, S100A10, S100A11, S100A2,
S100A4, S100A6, S100A7, S100A8, S100A9, S100P, S1PR1, S1PR2, S1PR3, SALL1, SALL4, SARDH, SASH1, SATB1, SCAI, SCAMP1, SCGB2A2, SCN5A, SCN8A, SCRIB, SCUBE2, SDC1, SDC4, SDCBP, SELP,
SEMA4D, SEMA5A, SEMA6B, SENP2, SEPTIN7, SERBP1, SERPINA1, SERPINA5, SERPINB1, SERPINB4, SERPINB5, SERPINE1, SERPINH1, SET, SETDB1, SFN, SFPQ, SFRP4, SFTPA1, SH3GL2, SH3KBP1, SH3PXD2A, SHC1, SHH, SIGLEC6,
SIPA1, SIRT1, SIX1, SKAP2, SKI, SKIL, SKP2, SLC12A2, SLC12A4, SLC12A6, SLC22A2, SLC2A1, SLC39A4, SLC39A6, SLC4A1, SLC5A5, SLC9A1, SLFN5, SLIT2, SLIT3, SLPI, SMAD2, SMAD3, SMAD4, SMAD7,
SMARCA4, SMARCB1, SMARCE1, SMC4, SMO, SMTN, SMURF1, SMURF2, SMYD3, SNAI1, SNAI2, SNAP23, SNCA, SNCB, SNCG, SNRPE, SNX9, SOAT1, SOCS1, SOCS3, SOD2, SORT1, SOX10, SOX18, SOX2,
SOX4, SOX9, SP1, SPAG4, SPAG9, SPARC, SPHK1, SPINK1, SPINK7, SPINT2, SPOCK1, SPOCK2, SPON2, SPP1, SPRY2, SRC, SRF, ST14, ST3GAL1, ST6GAL1, ST6GALNAC2, STAB2, STARD10, STAT1, STAT3,
STAT5B, STAT6, STC1, STC2, STIM1, STK11, STK24, STMN1, STMN2, STOML2, STOX1, STRN4, STUB1, STX12, STX2, STX4, SULF1, SWAP70, SYK, SYNJ2, SYTL2, TACSTD2, TAGLN, TBL1XR1, TBP,
TBX3, TBXT, TCF4, TEK, TERT, TES, TET1, TFAP2A, TFAP2C, TFF1, TFF2, TFF3, TFPI2, TFRC, TGFA, TGFB1, TGFB2, TGFB3, TGFBI, TGFBR1, TGFBR2, TGM2, THAP11, THBS1, THBS2,
TIAM1, TIMP1, TIMP2, TIMP3, TIPE2, TJP1, TLN1, TLR1, TLR2, TLR3, TLR4, TLR5, TLR6, TLR9, TM4SF1, TM4SF5, TM9SF3, TMBIM6, TMEFF2, TMPOP2, TMPRSS2, TMPRSS4, TMPRSS6, TMSB4X, TNC,
TNF, TNFRSF11A, TNFRSF12A, TNFRSF19, TNFRSF4, TNFRSF6B, TNFSF10, TNFSF11, TNFSF12, TNFSF15, TNK2, TNKS2, TNS1, TNS4, TNXB, TOP2A, TP53, TP53AIP1, TP63, TPD52, TPM3, TPSG1, TPT1, TRAF2, TRAF6,
TRIB3, TRIM11, TRIM25, TRIM28, TRIM5, TRIO, TRIP6, TRO, TRPC6, TRPM7, TRPM8, TRPV2, TSLP, TSPAN1, TSPAN2, TSPAN8, TTC9, TTF1, TUBB3, TWF1, TWIST1, TWIST2, TXN, TXNIP, TYK2,
TYMP, UBE2C, UBE2I, UCHL1, UMPS, UNC5B, UQCRFS1, USP14, UTS2, UTS2R, VAMP3, VAMP7, VANGL1, VANGL2, VASP, VAT1, VAV3, VCAM1, VCAN, VCP, VEGFA, VEGFC, VEGFD, VHL, VIM,
VMP1, VPS37A, VRK2, VTN, WASF1, WASF2, WASF3, WASL, WFDC2, WNK2, WNK3, WNT1, WNT11, WNT2, WNT3, WNT4, WNT5A, WNT5B, WNT7B, WT1, WTAP, WWC1, WWTR1, XIAP, XRCC1,
XRCC3, XRCC6, YAP1, YBX1, YES1, YWHAE, YWHAZ, YY1, ZBTB16, ZBTB7A, ZEB1, ZEB2, ZFP36, ZFYVE21, ZG16B, ZIC1, ZKSCAN1, ZMPSTE24, ZNF143, ZNF217, ZNF350, ZNF367, ZNF395, ZNF746
